Organism: Pseudomonas syringae pv. tomato DC3000
Source: iModulonDB, dataset modulome
Method: independent component analysis of an RNA expression compendium
Expression variance explained: 0.26%

Member genes:
- bioF (PSPTO_0495): 8-amino-7-oxononanoate synthase [Coenzyme transport and metabolism]
- PSPTO_0517: carbon-nitrogen hydrolase family protein [Function unknown]
- PSPTO_0518: NAD(P)/FAD-dependent oxidoreductase [Amino acid transport and metabolism]
- PSPTO_0679: outer membrane beta-barrel protein [Cell wall/membrane/envelope biogenesis]
- PSPTO_1667: universal stress protein [Signal transduction mechanisms]
- PSPTO_RS29875: GNAT family N-acetyltransferase
- tdcD (PSPTO_1669): propionate kinase [Coenzyme transport and metabolism]
- PSPTO_1697: hypothetical protein
- hemN (PSPTO_1993): oxygen-independent coproporphyrinogen III oxidase [Coenzyme transport and metabolism]
- PSPTO_2132: SgcJ/EcaC family oxidoreductase [Function unknown]
- PSPTO_2253: hypothetical protein
- PSPTO_2254: methyl-accepting chemotaxis protein [Cell motility]
- rbsB-2 (PSPTO_2399): sugar ABC transporter substrate-binding protein [Carbohydrate transport and metabolism]
- PSPTO_2609: copper chaperone PCu(A)C [Function unknown]
- PSPTO_3155: indolepyruvate ferredoxin oxidoreductase family protein [Energy production and conversion]
- PSPTO_RS16575: transposase [Replication, recombination and repair]
- bfr (PSPTO_4160): bacterioferritin [Inorganic ion transport and metabolism]
- PSPTO_4263: SDR family oxidoreductase [Lipid transport and metabolism]
- pnlA (PSPTO_4283): polysaccharide lyase family 1 protein [Carbohydrate transport and metabolism]
- PSPTO_4284: GNAT family N-acetyltransferase [Transcription]
- yiaY (PSPTO_4285): L-threonine dehydrogenase [Energy production and conversion]
- cydB (PSPTO_4647): cytochrome d ubiquinol oxidase subunit II [Energy production and conversion]
- cioA (PSPTO_4648): cytochrome ubiquinol oxidase subunit I [Energy production and conversion]
- PSPTO_5112: MFS transporter [Amino acid transport and metabolism]
- PSPTO_5340: OFA family MFS transporter [Inorganic ion transport and metabolism]
- PSPTO_5505: FMN-binding negative transcriptional regulator [Transcription]

iModulon: Unchar-4 iModulon
Function: Zinc transporters, cadA, rpme-1, iron transporters and receptors
Category: Uncharacterized
